# ZNF479 (zinc finger protein 479)

Organism: Homo sapiens
Source: ChEA3 tissue library, retina
Content: genes co-expressed with the factor in samples of this tissue

Co-expressed genes (300):
MTND6P2, MTND3P25, C11orf40, TBC1D21, MTCO2P9, SPZ1, GFRAL, RP11-526D8.7, C8A, SPATA31C1, GLULP3, KRT126P, KLK4, APOC4-APOC2, ALLC, ANTXRL, TRBV14, RPL34P3, PRPF19P1, OR2M7, GOLGA6D, OR1J1, PIK3R6, OR52A1, FAM9B,
CCR5, SERPINB4, DNM1P34, CYP2A6, RP11-654F3.1, DPEP2, RP11-226P1.1, CFHR5, OR4C7P, CCDC63, TSGA13, XXBAC-BPG637J10.3, CTD-3051L14.14, OR4A2P, CH17-132F21.4, SOST, OR11H13P, ADAM18, CD1B, AC015922.5, COX6CP15, C8orf74, RP11-344N17.15, ASGR2, RP4-710L4.2,
CTD-2014N11.3, MTCO2P1, RP11-163O19.16, LA16C-60G3.7, MTND6P10, MTND1P18, MTND4P10, RP11-189G24.2, KLK1, PRAMEF20, DDX3P3, AC016629.7, MTCO2P17, TPRG1, EXD1, OR5B1P, LARP7P4, MAGEB18, MTCO3P22, SEMG2, MTND4P26, HNRNPA3P2, HSPA8P13, OR2B11, MTND6P5,
MTND4P31, AC113618.2, OR7E115P, NF1P10, FPR2, RP11-30P21.2, RP11-119H12.3, GOLGA6A, CXorf51B, RP13-278H16.2, KRT25, USP24P1, ABCC6P2, OTOG, AC005094.2, RP11-548K12.12, IGHVII-20-3, OR10P1, SDR42E2, RP11-81A1.8, TNFSF14, KRTAP21-4P, RPS2P45, REG3G, ICOS,
RP11-666A1.7, C3orf86P, CASP1P2, IGKV5-2, OR10Q2P, RP11-69H7.2, GATA1, RP11-568G20.2, CLCN1, CYP2C18, AC097499.2, MRPS15P1, OR4X1, SYF2P1, RP11-1072N2.2, MTCO2P18, AC107081.1, VIL1, Z95114.7, LY6G6C, CD200R1L, RP11-548K12.1, GALNTL5, NF1P6, OR10H5,
MTND2P22, SETP11, FTLP6, OR6P1, AC007238.1, RP11-393B14.2, MAGEA11, HLA-DRB6, OR10D3, VN1R4, SSX4, SSX4B, BEND2, MYO5BP1, OR51A4, MTND2P9, OR8U1, C19orf84, TNFSF8, DPP3P1, BPIFB3, CAGE1, RP13-644M16.3, THUMPD3P1, RP11-212J19.1,
MTND4LP10, FRG2IP, OR4C3, IL2RB, RPS27P5, AC016561.1, FNDC7, TRPV5, MRRFP1, MTND4LP2, IGBP1P5, OR6X1, FTLP10, RP11-477J21.2, CSTL1, NPIPB11, RP11-812E19.13, AC004019.10, KIR2DS2, MTND3P17, RP11-146P2.1, RP11-386M24.1, ERVW-2, MTND4LP22, SNRPGP6,
RP11-576N17.4, FSHB, RP3-359N14.1, EEF1GP6, SPATA31D3, MTATP6P13, CTC-280C13.1, IGLL4P, OR4F5, AKAP17BP, RP11-432M8.18, ADGRE3, AKR1C6P, CFAP97D1, OR7E105P, SNRPGP11, OR5D14, MTCO2P20, CABYRP1, FABP12P1, AC019097.7, IGKV1D-37, MTND6P12, RP11-483E23.9, ATP8A2P3,
MIPEPP2, CUBNP2, RP11-726G23.12, RP11-365P13.6, RP11-696N14.3, MTND2P14, FAM27D1, CCL19, ANP32BP1, OR4A41P, MARK2P11, GS1-600G8.4, TAAR9, C11orf21, RP4-633H17.2, IGHV3-63, MTND3P5, AP000351.13, RP11-395A23.1, CYLC1, OR10J1, CASP5, IGLV10-67, OR4C15, SYNE4,
IGHVII-23-1, TTC24, CTD-2353N24.1, CTC-457E21.5, API5P2, RP4-742C19.12, SLC20A1P1, IGKV1OR22-1, PRAMEF32P, OR4K5, OR5F2P, RP11-1036E20.7, OR7E46P, OR7E5P, RP11-340M11.1, MMP13, TRAV8-7, BNIP3P35, RP11-472E5.3, CYP2A7P1, CDX2, RP1-43O17.1, OR8H2, RP11-697E23.1, MTND1P33,
SPACA7, KLF3P2, RP11-459O16.7, AC106883.1, CTD-2117L12.3, RP11-192C21.3, RP11-435I3.1, CSTP2, CTD-2282P23.1, RP11-32B5.2, RP11-72M10.2, VN1R66P, MRPS18BP2, ADAM20P3, ADAM6, GAPDHP15, HDGFL1, SRRM1P2, CEACAM21, RP11-955H22.2, RP11-169K19.1, AWAT1, OR10H1, OR5BN2P, GAPDHP53,
CALHM1, MTCYBP8, UBE2HP1, HMGB3P5, BNIP3P41, RP11-758I14.2, RP11-560A7.1, RP11-266L9.1, RP11-613F22.7, LDHBP1, OR13F1, AC009480.4, MTND3P7, OR51A2, RP3-455H14.1, AL662852.1, AL929561.1, BX248413.1, CR388407.1, CR547123.1, CR933783.1, RP11-483E23.7, RP13-157F18.2, IGKV1OR2-2, HAUS4P1
